Transcription factor: ZNF596 (zinc finger protein 596)
Species: Homo sapiens
Database: ChEA3 tissue library, urinary
Content: genes co-expressed with the factor in samples of this tissue

Co-expressed genes (300):
WASHC2EP, MISFA, BMS1P21, CEP164P1, CCDC180, RP11-407P15.1, AC016582.2, RP11-113D6.10, XX-FW81066F1.2, GLUD1P3, VPS11, MRPL35P3, PKD1L3, SRP54-AS1, AC005154.7, PGA5, CYP2G1P, LA16C-306E5.2, AGAP13P, RP11-403I13.9, RP11-505K9.4, AC007272.3, ZNF705EP, RP11-266K4.1, PGBD4P3,
CTD-2285G11.1, RP11-301M17.1, ZNF705A, GLUD1P2, RP11-236F9.2, RP5-937E21.8, RP11-193F5.4, RP11-84A14.6, RP4-614O4.11, CR848007.2, OR52V1P, PFN1P3, NKAPP1, DEFB109D, RP11-508N22.9, GRM5, SIGLEC22P, OR2A1, ANTXRLP1, RP11-119D9.4, CTD-2313N18.7, H3P4, MBL1P, RP11-343C2.9, AC018804.6,
AC213203.1, LGALS9DP, AC090958.5, RP11-157L3.6, TAS2R12P, TRGV1, RP11-795F19.5, RP11-73B2.6, PRSS51, RP11-369J21.13, TRGV3, FAM187B2P, LMO7DN, WASHC2FP, SUGT1P1, CCPG1, PPP1R2P1, MIPEPP3, RP11-50E11.2, ALX3, IDSP1, AC130709.1, TPTE2P6, RP3-465N24.5, CCDC192,
RP11-69H7.2, RAB40AL, PFN1P8, RNASE3, CTXN2, CTD-2666L21.1, BRD3OS, PGA4, ENPP7P1, RP11-382B18.5, RPS3AP34, RPS21P4, CHRM1, RP11-295P9.13, AP002884.2, RP11-885B4.2, RPL23AP51, FAM86HP, FAM238A, BMS1P7, SLC30A5, RP11-474N8.9, UBXN8, RP11-697N18.3, NR2E3,
RP5-875O13.6, XXBAC-BPG181B23.6, PFN1P4, STRIP1, RP11-402G3.5, REP15, AC093642.5, ACKR5, OR5AH1P, CCDC196, C14orf180, EEF1DP2, OR7E47P, LRRC37A6P, OR52H2P, RP11-586K12.13, SPTLC1P1, TEX21P, HMGN2P28, CYP4F25P, MRPS31P5, TIRAP, RP11-403P17.5, YTHDF3, ANKRD62P1,
RP11-77K12.5, CCL27, RP11-402G3.3, RP11-58C22.1, RPS4XP16, TSTD3P, TRIM26BP, RP3-511B24.5, CSNK1G1, RP11-100G15.12, TEX12, AC023908.1, RP11-23J9.7, RP11-23J9.6, LINC00674, RP11-262H14.11, ADAM20P1, PDPK2P, GJA9, RP11-605P22.1, AC144568.4, RP11-403F21.4, PARP4P3, AC055876.1, TRGV2,
AC004381.8, ZNF23, ESRRAP2, ZFP90, RP11-134E15.1, RP11-123K3.4, HCG27, HMGB1P35, OR6E1P, SMURF2P1, AF011889.5, RPS10P2, GPR79P, RP11-134G8.6, RPL23AP53, GLUD1P6, NPPA, RP11-727A23.1, FAM86FP, ZBTB45P1, RFPL1, PFN1P6, OR5BK1P, GOLGA8M, ADAM21,
HMGN2P27, TBC1D26, POM121L9P, PTCHD3P1, AC131097.4, RP11-303G3.6, C10orf143, GS1-259H13.13, SEC22B, RP11-1223D19.2, AC243587.1, HMGN2P5, ZNF839, RP11-111F5.5, RPL23AP34, PSPC1P1, BEND3P3, OR3A3, RP13-210D15.4, SPAAR, GCSHP3, RP11-119F19.4, RP11-848G14.2, CTC-295J13.3, FAM90A12,
SYNJ2BP-COX16, RNASE4, KRTAP5-11, VMA12, OR51K1P, RP11-506K19.1, RP11-453E17.3, ADAMTS7P4, RP11-340E6.1, AC005779.2, PHF24, PPP1R2, RP11-574K11.31, AGAP10P, RP11-756A22.7, RNASE2, PARGP1, RP1-302G2.5, RP11-100G15.10, RP11-43F13.1, HSFY2, PDE4DIPP4, HAPSTR1, SPDYE18, BMS1P12,
AC027682.1, SIGLEC16, AC092835.2, CHRNB2, RP11-495P10.10, KRT18P12, RP11-214K3.25, ANOS2P, TSSK2, ZBTB32, C20orf204, SUGT1P3, MLIP, RP4-777O23.3, MRPS31P4, ACYP2, RP11-727A23.8, RP11-213G2.1, BMS1P4, ACOT6, FAM91A3P, BTNL10P, RP13-33H18.1, PPIEL, ST7,
RP1-172H20.4, CLDN34, HNRNPA1P7, RP11-104G3.2, DEFB109B, IGKJ2, RP11-343C2.7, TPTE2P3, DCP1A, SCAMP1, ENPP7P3, KRTAP5-2, AC018735.1, NRN1L, RP11-475I24.9, RP11-27I1.4, NFATC3, ULK4P2, RPL23AP87, RP11-204M4.2, RP11-6L6.2, RP11-244K5.6, KCNK4, RP11-141C7.5, RP11-12A20.13,
OR2A42, HLA-J, RP11-903H12.5, HCG22, RP5-1173I20.1, VENTXP6, RP11-12A20.11, SERHL2, KLRA1P, RP11-81A22.5, LILRA3, RP11-96L14.7, CH17-13I23.3, C1QTNF9B, FAM184B, VXN, RP11-6B6.3, RP11-322E11.6, SUGT1, HEATR4, ZNRF2P2, AC007389.1, IQUB, FAM91A1, RP11-346J10.2
